Organism: Homo sapiens
Source: Harmonizome
Statements describing functions of genes distilled from biomedical publications

APOE, FMR1, IL10, SLC1A3 (tremorataxia)
LHX4, PITX2, TNFSF15, VSX1 (sella)
MMP1, MMP7 (mmp11607)
CXCL8, IL2, MMP1, MMP3, MMP9, PTGS2 (mmp11067)
MMP1, MMP9 (mmp11607gg)
HRNR, IL31 (dermatitisrelated)
LGR5, TNFRSF19 (lgr5positive)
AGER, PIM1 (stat3pim1nfat)
DICER1, TGFB1, WWTR1, YAP1 (tazyap)
SOX17, ZNF202 (sox17chromatin)
CD28, CD80, CD86, CTLA4, TNFSF9 (cd8086)
IL6ST, PRKCD, STAT3 (stat3gp130)
GRP, HSPA1A (grpinduced)
SKP2, STAT3 (stat3skp2)
BIRC5, POU5F1, STAT3 (stat3survivin)
MMP2, SKIL, TRIM33 (skilike)
COL6A1, MMP2 (hyperostotic)
NFKB1, RELA, STAT3, TRAF6 (stat3nfkappab)
EGFR, MUC5AC, TLR3 (proliferationrepair)
IL6, STAT3 (stat3interleukin6)
DAPK3, NLK, TCF7L2 (nlktcf4)
STAT3, STMN3 (stat3sclip)
STAT3, TP63 (stat3re)
SDHA, SDHAF1, SDHAF2, SDHB, SDHC, SDHD (sdhaf2)
PIM1, STAT3 (stat3pim1)
CCAR1, TNFRSF13B, TNFRSF17 (proliferationinducing)
GATA3, IL6, TBX21 (ulcerations)
CLEC7A, TLR2, TLR4 (ulcerans)
STAT3, STAT5B (stat35dependent)
KDR, STAT3 (stat3alpha)

Collection: GeneRIF Biological Term Annotations
